# Periodontitis (DPAL)

Organism: Homo sapiens
Source: Harmonizome dataset GWAS Catalog SNP-Phenotype Associations
Set type: phenotype
Association: gene-phenotype associations by manual GWAS curation
Measurement: genetic association by data aggregation from genome-wide association and other genetic association studies

Genes (9):
- LBP (lipopolysaccharide binding protein)
- KCNJ16 (potassium inwardly rectifying channel subfamily J member 16)
- SCN2A (sodium voltage-gated channel alpha subunit 2)
- TGIF1 (TGFB induced factor homeobox 1)
- NLGN1 (neuroligin 1)
- NPAP1 (nuclear pore associated protein 1)
- CCDC13 (coiled-coil domain containing 13)
- GRIK1 (glutamate ionotropic receptor kainate type subunit 1)
- SUMF1 (sulfatase modifying factor 1)

Link: https://www.ebi.ac.uk/gwas/search?query=Periodontitis (DPAL)
